zymogen activation
Danio rerio, Gene Ontology annotations

The proteolytic processing of an inactive enzyme to an active form.

Identifier: GO:0031638
Synonyms: zymogen activation by proteolytic cleavage
Parent terms: is a protein processing
Child terms with annotated genes: plasminogen activation (2)
Aspect: biological process
Evidence codes: ISS sequence or structural similarity

Genes annotated directly (1):
- oma1 (OMA1 zinc metallopeptidase): involved in, ISS

Further genes annotated to more specific terms (2):
- plat (plasminogen activator, tissue)
- tmprss9 (transmembrane serine protease 9)
